Congenital Phimosis
Homo sapiens, Harmonizome dataset DisGeNET Gene-Disease Associations

Link: https://www.disgenet.org/browser/0/1/0/C0345326
Set type: disease
Association: gene-disease associations curated from genetic association studies
Measurement: genetic association by data aggregation from genome-wide association and other genetic association studies

Genes (8):
PIP CYP27B1 CYP1B1 SRD5A2 FOXG1 AR VIP CYP1A1
